resistance to chemicals: decreased (1,1'-azobis(N,N-dimethylformamide) | aluminium(3+)) (part 1 of 2)
Saccharomyces cerevisiae S288C, Saccharomyces Genome Database phenotype annotations

Parent terms: is a resistance to chemicals: decreased

Genes whose perturbation gives this phenotype (491):
- AFT1: null, homozygous diploid, systematic mutation set PMID:23832094
- AFT2: null, homozygous diploid, systematic mutation set PMID:23832094
- AIM22: null, homozygous diploid, systematic mutation set PMID:23832094
- AIM3: null, homozygous diploid, systematic mutation set PMID:23832094
- AIM45: null, homozygous diploid, systematic mutation set PMID:23832094
- ALE1: null, homozygous diploid, systematic mutation set PMID:23832094
- ALF1: null, homozygous diploid, systematic mutation set PMID:23832094
- ALG3: null, homozygous diploid, systematic mutation set PMID:23832094
- ALG5: null, homozygous diploid, systematic mutation set PMID:23832094
- ALG8: null, homozygous diploid, systematic mutation set PMID:23832094
- ANB1 (translation elongation factor eIF-5A): null, homozygous diploid, systematic mutation set PMID:23832094
- APL1: null, homozygous diploid, systematic mutation set PMID:23832094
- APL5: null, homozygous diploid, systematic mutation set PMID:23832094
- APL6: null, homozygous diploid, systematic mutation set PMID:23832094
- APN1: null, homozygous diploid, systematic mutation set PMID:23832094
- APP1: null, homozygous diploid, systematic mutation set PMID:23832094
- APS2: null, homozygous diploid, systematic mutation set PMID:23832094
- APS3: null, homozygous diploid, systematic mutation set PMID:23832094
- ARA1: null, homozygous diploid, systematic mutation set PMID:23832094
- ARF1: null, homozygous diploid, systematic mutation set PMID:23832094
- ARI1: null, homozygous diploid, systematic mutation set PMID:23832094
- ARP8: null, homozygous diploid, systematic mutation set PMID:23832094
- ATF1: null, homozygous diploid, systematic mutation set PMID:23832094
- ATG40: null, homozygous diploid, systematic mutation set PMID:23832094
- ATP15: null, homozygous diploid, systematic mutation set PMID:23832094
- ATP17: null, homozygous diploid, systematic mutation set PMID:23832094
- ATP22: null, homozygous diploid, systematic mutation set PMID:23832094
- ATP5: null, homozygous diploid, systematic mutation set PMID:23832094
- AUA1: null, homozygous diploid, systematic mutation set PMID:23832094
- AVT1 (Avt1p): null, homozygous diploid, systematic mutation set PMID:23832094
- AXL2: null, homozygous diploid, systematic mutation set PMID:23832094
- AYR1: null, homozygous diploid, systematic mutation set PMID:23832094
- AZF1: null, homozygous diploid, systematic mutation set PMID:23832094
- BAG7: null, homozygous diploid, systematic mutation set PMID:23832094
- BDF1: null, homozygous diploid, systematic mutation set PMID:23832094
- BFR1: null, homozygous diploid, systematic mutation set PMID:23832094
- BGL2: null, homozygous diploid, systematic mutation set PMID:23832094
- BMH2: null, homozygous diploid, systematic mutation set PMID:23832094
- BNA1: null, homozygous diploid, systematic mutation set PMID:23832094
- BRE1: null, homozygous diploid, systematic mutation set PMID:23832094
- BSD2: null, homozygous diploid, systematic mutation set PMID:23832094
- BST1: null, homozygous diploid, systematic mutation set PMID:23832094
- BUD21: null, homozygous diploid, systematic mutation set PMID:23832094
- BUD31: null, homozygous diploid, systematic mutation set PMID:23832094
- CAJ1: null, homozygous diploid, systematic mutation set PMID:23832094
- CAL4: null, homozygous diploid, systematic mutation set PMID:23832094
- CBF1: null, homozygous diploid, systematic mutation set PMID:23832094
- CBP3: null, homozygous diploid, systematic mutation set PMID:23832094
- CBP6: null, homozygous diploid, systematic mutation set PMID:23832094
- CCC2: null, homozygous diploid, systematic mutation set PMID:23832094
- CDC10: null, homozygous diploid, systematic mutation set PMID:23832094
- CDC50 (aminophospholipid translocase regulatory protein CDC50): null, homozygous diploid, systematic mutation set PMID:23832094
- CDC55: null, homozygous diploid, systematic mutation set PMID:23832094
- CDH1: null, homozygous diploid, systematic mutation set PMID:23832094
- CEX1 (COPI-interacting protein CEX1): null, homozygous diploid, systematic mutation set PMID:23832094
- CGI121: null, homozygous diploid, systematic mutation set PMID:23832094
- CHS3: null, homozygous diploid, systematic mutation set PMID:23832094
- CHS7: null, homozygous diploid, systematic mutation set PMID:23832094
- CIN2: null, homozygous diploid, systematic mutation set PMID:23832094
- CIP1: null, homozygous diploid, systematic mutation set PMID:23832094
- CKA1: null, homozygous diploid, systematic mutation set PMID:23832094
- CLG1: null, homozygous diploid, systematic mutation set PMID:23832094
- CLN1: null, homozygous diploid, systematic mutation set PMID:23832094
- CLN2: null, homozygous diploid, systematic mutation set PMID:23832094
- CMG1: null, homozygous diploid, systematic mutation set PMID:23832094
- CNB1 (calcineurin regulatory subunit B): null, homozygous diploid, systematic mutation set PMID:23832094
- CNM1 (Cnm1p): null, homozygous diploid, systematic mutation set PMID:23832094
- COG7: null, homozygous diploid, systematic mutation set PMID:23832094
- COG8: null, homozygous diploid, systematic mutation set PMID:23832094
- COX14: null, homozygous diploid, systematic mutation set PMID:23832094
- COX16: null, homozygous diploid, systematic mutation set PMID:23832094
- COX18: null, homozygous diploid, systematic mutation set PMID:23832094
- CPR5: null, homozygous diploid, systematic mutation set PMID:23832094
- CPR6: null, homozygous diploid, systematic mutation set PMID:23832094
- CPR7: null, homozygous diploid, systematic mutation set PMID:23832094
- CSG2: null, homozygous diploid, systematic mutation set PMID:23832094
- CTA1: null, homozygous diploid, systematic mutation set PMID:23832094
- CTI6: null, homozygous diploid, systematic mutation set PMID:23832094
- CTK2: null, homozygous diploid, systematic mutation set PMID:23832094
- CWH41: null, homozygous diploid, systematic mutation set PMID:23832094
- CYC1: null, homozygous diploid, systematic mutation set PMID:23832094
- DAL7: null, homozygous diploid, systematic mutation set PMID:23832094
- DCI1: null, homozygous diploid, systematic mutation set PMID:23832094
- DHH1: null, homozygous diploid, systematic mutation set PMID:23832094
- DIA2: null, homozygous diploid, systematic mutation set PMID:23832094
- DIA4 (putative serine--tRNA ligase DIA4): null, homozygous diploid, systematic mutation set PMID:23832094
- DID2 (Did2p): null, homozygous diploid, systematic mutation set PMID:23832094
- DOA1: null, homozygous diploid, systematic mutation set PMID:23832094
- DOA4: null, homozygous diploid, systematic mutation set PMID:23832094
- DPH5: null, homozygous diploid, systematic mutation set PMID:23832094
- DPL1: null, homozygous diploid, systematic mutation set PMID:23832094
- EAF1: null, homozygous diploid, systematic mutation set PMID:23832094
- EAF7: null, homozygous diploid, systematic mutation set PMID:23832094
- ECM10: null, homozygous diploid, systematic mutation set PMID:23832094
- ECM23: null, homozygous diploid, systematic mutation set PMID:23832094
- EDS1: null, homozygous diploid, systematic mutation set PMID:23832094
- EGH1: null, homozygous diploid, systematic mutation set PMID:23832094
- ELO3: null, homozygous diploid, systematic mutation set PMID:23832094
- ELP4: null, homozygous diploid, systematic mutation set PMID:23832094
- END3: null, homozygous diploid, systematic mutation set PMID:23832094
- ENV7: null, homozygous diploid, systematic mutation set PMID:23832094
- ERG5: null, homozygous diploid, systematic mutation set PMID:23832094
- ERV29: null, homozygous diploid, systematic mutation set PMID:23832094
- FAT1: null, homozygous diploid, systematic mutation set PMID:23832094
- FES1: null, homozygous diploid, systematic mutation set PMID:23832094
- FIG1: null, homozygous diploid, systematic mutation set PMID:23832094
- FIT2: null, homozygous diploid, systematic mutation set PMID:23832094
- FIT3: null, homozygous diploid, systematic mutation set PMID:23832094
- FRE6: null, homozygous diploid, systematic mutation set PMID:23832094
- FYV10: null, homozygous diploid, systematic mutation set PMID:23832094
- FYV12: null, homozygous diploid, systematic mutation set PMID:23832094
- FYV6: null, homozygous diploid, systematic mutation set PMID:23832094
- GAL83: null, homozygous diploid, systematic mutation set PMID:23832094
- GAS1: null, homozygous diploid, systematic mutation set PMID:23832094
- GCN1: null, homozygous diploid, systematic mutation set PMID:23832094
- GCR2: null, homozygous diploid, systematic mutation set PMID:23832094
- GEA1: null, homozygous diploid, systematic mutation set PMID:23832094
- GEF1: null, homozygous diploid, systematic mutation set PMID:23832094
- GEP5: null, homozygous diploid, systematic mutation set PMID:23832094
- GIC2: null, homozygous diploid, systematic mutation set PMID:23832094
- GID11: null, homozygous diploid, systematic mutation set PMID:23832094
- GIM5: null, homozygous diploid, systematic mutation set PMID:23832094
- GOS1: null, homozygous diploid, systematic mutation set PMID:23832094
- GSF2: null, homozygous diploid, systematic mutation set PMID:23832094
- GTA1: null, homozygous diploid, systematic mutation set PMID:23832094
- GTO1: null, homozygous diploid, systematic mutation set PMID:23832094
- HAB1: null, homozygous diploid, systematic mutation set PMID:23832094
- HAL9: null, homozygous diploid, systematic mutation set PMID:23832094
- HCM1: null, homozygous diploid, systematic mutation set PMID:23832094
- HDA2: null, homozygous diploid, systematic mutation set PMID:23832094
- HEK2: null, homozygous diploid, systematic mutation set PMID:23832094
- HFI1: null, homozygous diploid, systematic mutation set PMID:23832094
- HHT1: null, homozygous diploid, systematic mutation set PMID:23832094
- HIM1: null, homozygous diploid, systematic mutation set PMID:23832094
- HIR1: null, homozygous diploid, systematic mutation set PMID:23832094
- HIT1: null, homozygous diploid, systematic mutation set PMID:23832094
- HNT2: null, homozygous diploid, systematic mutation set PMID:23832094
- HNT3: null, homozygous diploid, systematic mutation set PMID:23832094
- HRQ1: null, homozygous diploid, systematic mutation set PMID:23832094
- HSL7: null, homozygous diploid, systematic mutation set PMID:23832094
- HSP82: null, homozygous diploid, systematic mutation set PMID:23832094
- HTB2: null, homozygous diploid, systematic mutation set PMID:23832094
- HUL4: null, homozygous diploid, systematic mutation set PMID:23832094
- HUT1: null, homozygous diploid, systematic mutation set PMID:23832094
- ICS2: null, homozygous diploid, systematic mutation set PMID:23832094
- IDH2: null, homozygous diploid, systematic mutation set PMID:23832094
- IES6: null, homozygous diploid, systematic mutation set PMID:23832094
- ILM1: null, homozygous diploid, systematic mutation set PMID:23832094
- IMG2: null, homozygous diploid, systematic mutation set PMID:23832094
- IML3: null, homozygous diploid, systematic mutation set PMID:23832094
- INA22: null, homozygous diploid, systematic mutation set PMID:23832094
- IRC3: null, homozygous diploid, systematic mutation set PMID:23832094
- IRC4: null, homozygous diploid, systematic mutation set PMID:23832094
- ISY1: null, homozygous diploid, systematic mutation set PMID:23832094
- JNM1: null, homozygous diploid, systematic mutation set PMID:23832094
- KAP122 (Kap122p): null, homozygous diploid, systematic mutation set PMID:23832094
- KAR9: null, homozygous diploid, systematic mutation set PMID:23832094
- KCH1: null, homozygous diploid, systematic mutation set PMID:23832094
- KGD1: null, homozygous diploid, systematic mutation set PMID:23832094
- KRE1: null, homozygous diploid, systematic mutation set PMID:23832094
- KRE6: null, homozygous diploid, systematic mutation set PMID:23832094
- KTI11: null, homozygous diploid, systematic mutation set PMID:23832094
- LAA2: null, homozygous diploid, systematic mutation set PMID:23832094
- LAM6: null, homozygous diploid, systematic mutation set PMID:23832094
- LDB7 (Ldb7p): null, homozygous diploid, systematic mutation set PMID:23832094
- LEA1: null, homozygous diploid, systematic mutation set PMID:23832094
- LEM3 (Lem3p): null, homozygous diploid, systematic mutation set PMID:23832094
- LEO1: null, homozygous diploid, systematic mutation set PMID:23832094
- LEU9: null, homozygous diploid, systematic mutation set PMID:23832094
- LSM6: null, homozygous diploid, systematic mutation set PMID:23832094
- MAD3 (Mad3p): null, homozygous diploid, systematic mutation set PMID:23832094
- MCK1: null, homozygous diploid, systematic mutation set PMID:23832094
- MCM21: null, homozygous diploid, systematic mutation set PMID:23832094
- MCT1: null, homozygous diploid, systematic mutation set PMID:23832094
- MDE1: null, homozygous diploid, systematic mutation set PMID:23832094
- MDL2: null, homozygous diploid, systematic mutation set PMID:23832094
- MDM32: null, homozygous diploid, systematic mutation set PMID:23832094
- MDS3: null, homozygous diploid, systematic mutation set PMID:23832094
- MET12: null, homozygous diploid, systematic mutation set PMID:23832094
- MET3: null, homozygous diploid, systematic mutation set PMID:23832094
- MET32 (Met32p): null, homozygous diploid, systematic mutation set PMID:23832094
- MGR3: null, homozygous diploid, systematic mutation set PMID:23832094
- MHO1: null, homozygous diploid, systematic mutation set PMID:23832094
- MHR1: null, homozygous diploid, systematic mutation set PMID:23832094
- MID1: null, homozygous diploid, systematic mutation set PMID:23832094
- MIY2: null, homozygous diploid, systematic mutation set PMID:23832094
- MKK1: null, homozygous diploid, systematic mutation set PMID:23832094
- MLO127: null, homozygous diploid, systematic mutation set PMID:23832094
- MLS1: null, homozygous diploid, systematic mutation set PMID:23832094
- MMR1: null, homozygous diploid, systematic mutation set PMID:23832094
- MMS22: null, homozygous diploid, systematic mutation set PMID:23832094
- MMT1: null, homozygous diploid, systematic mutation set PMID:23832094
- MNN14: null, homozygous diploid, systematic mutation set PMID:23832094
- MOG1: null, homozygous diploid, systematic mutation set PMID:23832094
- MRF1: null, homozygous diploid, systematic mutation set PMID:23832094
- MRM1: null, homozygous diploid, systematic mutation set PMID:23832094
- MRP21: null, homozygous diploid, systematic mutation set PMID:23832094
- MRPL15 (mitochondrial 54S ribosomal protein mL57 MRPL15): null, homozygous diploid, systematic mutation set PMID:23832094
- MRPL20: null, homozygous diploid, systematic mutation set PMID:23832094
- MRPL27: null, homozygous diploid, systematic mutation set PMID:23832094
- MRPL32: null, homozygous diploid, systematic mutation set PMID:23832094
- MRPL35: null, homozygous diploid, systematic mutation set PMID:23832094
- MRPS16: null, homozygous diploid, systematic mutation set PMID:23832094
- MRS1 (Mrs1p): null, homozygous diploid, systematic mutation set PMID:23832094
- MRX14: null, homozygous diploid, systematic mutation set PMID:23832094
- MSB1 (Msb1p): null, homozygous diploid, systematic mutation set PMID:23832094
- MSC1: null, homozygous diploid, systematic mutation set PMID:23832094
- MSN5: null, homozygous diploid, systematic mutation set PMID:23832094
- MSW1: null, homozygous diploid, systematic mutation set PMID:23832094
- MTD1: null, homozygous diploid, systematic mutation set PMID:23832094
- MUK1: null, homozygous diploid, systematic mutation set PMID:23832094
- MVB12: null, homozygous diploid, systematic mutation set PMID:23832094
- MVP1: null, homozygous diploid, systematic mutation set PMID:23832094
- NAT1: null, homozygous diploid, systematic mutation set PMID:23832094
- NCS6 (Ncs6p): null, homozygous diploid, systematic mutation set PMID:23832094
- NEJ1: null, homozygous diploid, systematic mutation set PMID:23832094
- NEW1: null, homozygous diploid, systematic mutation set PMID:23832094
- NIP100: null, homozygous diploid, systematic mutation set PMID:23832094
- NIT1: null, homozygous diploid, systematic mutation set PMID:23832094
- NKP2 (Nkp2p): null, homozygous diploid, systematic mutation set PMID:23832094
- NMA111: null, homozygous diploid, systematic mutation set PMID:23832094
- NPL3: null, homozygous diploid, systematic mutation set PMID:23832094
- NPR2: null, homozygous diploid, systematic mutation set PMID:23832094
- NTA1: null, homozygous diploid, systematic mutation set PMID:23832094
- NUP133: null, homozygous diploid, systematic mutation set PMID:23832094
- NUP188: null, homozygous diploid, systematic mutation set PMID:23832094
- OLA1: null, homozygous diploid, systematic mutation set PMID:23832094
- OMS1 (putative RNA methyltransferase): null, homozygous diploid, systematic mutation set PMID:23832094
- OSM1: null, homozygous diploid, systematic mutation set PMID:23832094
- OXR1: null, homozygous diploid, systematic mutation set PMID:23832094
- PAT1: null, homozygous diploid, systematic mutation set PMID:23832094
- PBI1: null, homozygous diploid, systematic mutation set PMID:23832094
- PCL1: null, homozygous diploid, systematic mutation set PMID:23832094
- PCL8: null, homozygous diploid, systematic mutation set PMID:23832094
- PDH1 (putative 2-methylcitrate dehydratase): null, homozygous diploid, systematic mutation set PMID:23832094
- PDR12: null, homozygous diploid, systematic mutation set PMID:23832094
- PDR5: null, homozygous diploid, systematic mutation set PMID:23832094
- PDR8: null, homozygous diploid, systematic mutation set PMID:23832094
- PER1: null, homozygous diploid, systematic mutation set PMID:23832094
- PET123: null, homozygous diploid, systematic mutation set PMID:23832094
- PET130: null, homozygous diploid, systematic mutation set PMID:23832094
- PET191: null, homozygous diploid, systematic mutation set PMID:23832094
- PEX30: null, homozygous diploid, systematic mutation set PMID:23832094
- PEX5: null, homozygous diploid, systematic mutation set PMID:23832094
- PFA3: null, homozygous diploid, systematic mutation set PMID:23832094
- PFK1: null, homozygous diploid, systematic mutation set PMID:23832094
- PFU1 (Pfu1p): null, homozygous diploid, systematic mutation set PMID:23832094
- PGD1: null, homozygous diploid, systematic mutation set PMID:23832094
